Organism: Homo sapiens
Source: Enrichr library Rare Diseases GeneRIF ARCHS4 Predictions
Set type: genes associated with a disease
Resource: https://www.ncbi.nlm.nih.gov/gene/about-generif

Genes (200):
ABL1, ACIN1, ACTN4, AHCY, AKT1, ANKRD52, AP3D1, ARHGAP11A, ARHGAP35, ATAD3A, ATXN2L, BAG6, BCAR1, BCL9L, BLTP2, BUB1B, CAD, CAPRIN1, CARM1, CCAR2, CCNF, CDC20, CDC25A, CDC42BPB, CHD4,
CHERP, CKAP5, CLUH, CNOT1, CNOT12, CPSF7, DAG1, DAZAP1, DCAF15, DDB1, DHX37, DHX9, DIDO1, DYNC1H1, E2F1, EEF2, EIF3A, EIF3B, EIF4G1, EPHB4, ERF, ESPL1, ETF1, FAM168B, FANCI,
FBXL19, FLNA, FOXM1, FSCN1, FUBP3, FUS, GANAB, GATAD2A, GCN1, GTF3C1, H2AX, HASPIN, HCFC1, HDGF, HDLBP, HIRA, HNRNPA0, HNRNPA3, HNRNPAB, HNRNPK, HNRNPL, HNRNPU, HNRNPUL1, HUWE1, ICMT,
ILF3, INCENP, INTS1, IPO5, IPO7, IQGAP3, JPT2, KDM5C, KHSRP, KIF11, KIF20A, KIF2C, KIF4A, KIFC1, KPNB1, LARP1, LMNB1, LMNB2, LONP1, LRRC59, MAZ, MCM2, MCM3, MCM4, MKI67,
MLEC, MOGS, MPRIP, MTA1, MYBBP1A, MYBL2, NACC1, NCAPD2, NCAPG2, NCOR2, NELFB, NONO, NOP9, NSD2, NUP153, NUP188, NUP205, PES1, PHRF1, PIP5K1A, PKM, PLCB3, PLCG1, PLXNA1, POLR2A,
POM121, PPRC1, PRC1, PRKCSH, PRKDC, PRPF19, PRPF8, PRR12, PRRC2A, PRRC2B, PSMD3, PTBP1, PTPA, PTPN11, RACGAP1, RAD23B, RANGAP1, RAVER1, RBM15B, RCC2, RNF40, SBF1, SCAF1, SCRIB, SEC16A,
SEC61A1, SENP3, SEPTIN9, SERBP1, SF3B3, SFPQ, SLC1A5, SLC4A2, SLC7A1, SMARCD1, SMC4, SMG5, SMPD4, SNRNP200, SPAG5, SPINDOC, SREBF2, SRRT, SRSF1, SSRP1, STRN4, SUPT6H, TAF15, TAOK2, TCF20,
TCF3, TFDP1, TICRR, TMPO, TOPBP1, TPX2, TRAF7, TRIM28, TRRAP, TUBB, U2AF2, UBA1, UBQLN1, UBTF, UPF1, USP5, VARS1, VCP, WDR5, XPO1, XPOT, YBX1, ZBTB12, ZC3H7B, ZDHHC5

Set: MYH-associated polyposis
